# NONMMUG034892

Organism: Mus musculus
Source: miEAA, NPInter mature

microRNAs (29):
- mmu-miR-6540-5p
- mmu-miR-425-5p
- mmu-miR-200c-3p
- mmu-miR-10a-5p
- mmu-miR-485-5p
- mmu-miR-493-3p
- mmu-miR-429-3p
- mmu-miR-6367
- mmu-miR-28a-5p
- mmu-miR-532-5p
- mmu-miR-489-3p
- mmu-miR-1962
- mmu-miR-374c-5p
- mmu-miR-5624-3p
- mmu-miR-351-5p
- mmu-miR-181d-5p
- mmu-miR-384-3p
- mmu-miR-377-3p
- mmu-miR-6240
- mmu-miR-200a-3p
- mmu-miR-10b-5p
- mmu-miR-433-3p
- mmu-miR-5127
- mmu-miR-431-5p
- mmu-miR-335-5p
- mmu-miR-6394
- mmu-miR-135a-5p
- mmu-miR-141-3p
- mmu-miR-325-3p
